GSK977617A
Homo sapiens, Probes & Drugs

Targets (78):
- AAK1 (AP2 associated kinase 1): inhibitor; biochemical pActivity 6.37
- ABL1 (ABL proto-oncogene 1, non-receptor tyrosine kinase): inhibitor; biochemical pActivity 6.17
- ABL2 (ABL proto-oncogene 2, non-receptor tyrosine kinase): inhibitor; biochemical pActivity 6.56
- ACAD11 (acyl-CoA dehydrogenase family member 11): inhibitor
- ATM (ATM serine/threonine kinase): inhibitor; biochemical pActivity 6.53
- AXL (AXL receptor tyrosine kinase): inhibitor; biochemical pActivity 5.88
- BCR (BCR activator of RhoGEF and GTPase): inhibitor; biochemical pActivity 6.61
- BMP2K (BMP2 inducible kinase): inhibitor; biochemical pActivity 6.09
- BTK (Bruton tyrosine kinase): inhibitor; biochemical pActivity 6.19
- CAMKK2 (calcium/calmodulin dependent protein kinase kinase 2): inhibitor; biochemical pActivity 5.71
- CDC42BPB (CDC42 binding protein kinase beta): inhibitor; biochemical pActivity 5.77
- CDC42BPG (CDC42 binding protein kinase gamma): inhibitor; biochemical pActivity 6.35
- CDK7 (cyclin dependent kinase 7): inhibitor; biochemical pActivity 6.8
- CHEK1 (checkpoint kinase 1): inhibitor; biochemical pActivity 5.65
- CHUK (component of inhibitor of nuclear factor kappa B kinase complex): biochemical pActivity 6.6
- CLK1 (CDC like kinase 1): inhibitor; biochemical pActivity 6.53
- CLK4 (CDC like kinase 4): inhibitor; biochemical pActivity 6.38
- CSK (C-terminal Src kinase): inhibitor; biochemical pActivity 6.12
- CSNK2A1 (casein kinase 2 alpha 1): inhibitor; biochemical pActivity 6.11
- CSNK2A2 (casein kinase 2 alpha 2): inhibitor; biochemical pActivity 6.12
- CSNK2A3 (casein kinase 2 alpha 3): inhibitor; biochemical pActivity 6.11
- EPHA1 (EPH receptor A1): inhibitor; biochemical pActivity 6.14
- EPHA2 (EPH receptor A2): inhibitor; biochemical pActivity 6.36
- EPHA4 (EPH receptor A4): inhibitor; biochemical pActivity 6.54
- EPHA5 (EPH receptor A5): inhibitor; biochemical pActivity 6.57
- EPHB1 (EPH receptor B1): inhibitor; biochemical pActivity 6.33
- EPHB2 (EPH receptor B2): inhibitor; biochemical pActivity 6.72
- EPHB3 (EPH receptor B3): inhibitor; biochemical pActivity 5.75
- EPHB4 (EPH receptor B4): inhibitor; biochemical pActivity 6.77
- ERCC2 (ERCC excision repair 2, TFIIH core complex helicase subunit): inhibitor; biochemical pActivity 6.69
- FER (FER tyrosine kinase): inhibitor; biochemical pActivity 6.62
- FLT4 (fms related receptor tyrosine kinase 4): inhibitor; biochemical pActivity 5.98
- FRK (fyn related Src family tyrosine kinase): inhibitor; biochemical pActivity 6.08
- FYN (FYN proto-oncogene, Src family tyrosine kinase): inhibitor; biochemical pActivity 5.99
- GAK (cyclin G associated kinase): inhibitor; biochemical pActivity 6.55
- GSK3A (glycogen synthase kinase 3 alpha): inhibitor; biochemical pActivity 6.59
- GSK3B (glycogen synthase kinase 3 beta): inhibitor; biochemical pActivity 6.44
- HCK (HCK proto-oncogene, Src family tyrosine kinase): inhibitor; biochemical pActivity 6.12
- IKBKB (inhibitor of nuclear factor kappa B kinase subunit beta): biochemical pActivity 7.4
- LATS1 (large tumor suppressor kinase 1): inhibitor; biochemical pActivity 6.92
- LCK (LCK proto-oncogene, Src family tyrosine kinase): inhibitor; biochemical pActivity 6.29
- LYN (LYN proto-oncogene, Src family tyrosine kinase): inhibitor; biochemical pActivity 6.03
- MAP3K11 (mitogen-activated protein kinase kinase kinase 11): inhibitor; biochemical pActivity 5.86
- MELK (maternal embryonic leucine zipper kinase): inhibitor; biochemical pActivity 6.06
- MERTK (MER proto-oncogene, tyrosine kinase): inhibitor; biochemical pActivity 5.84
- MYLK3 (myosin light chain kinase 3): inhibitor; biochemical pActivity 6.0
- NUAK1 (NUAK family kinase 1): inhibitor; biochemical pActivity 5.96
- PAK4 (p21 (RAC1) activated kinase 4): inhibitor; biochemical pActivity 6.19
- PAK6 (p21 (RAC1) activated kinase 6): inhibitor; biochemical pActivity 5.88
- PKN1 (protein kinase N1): inhibitor; biochemical pActivity 6.31
- PKN2 (protein kinase N2): inhibitor; biochemical pActivity 5.92
- PKN3 (protein kinase N3): inhibitor; biochemical pActivity 6.35
- PLK4 (polo like kinase 4): inhibitor; biochemical pActivity 6.23
- PRKAA1 (protein kinase AMP-activated catalytic subunit alpha 1): inhibitor; biochemical pActivity 6.34
- PRKAA2 (protein kinase AMP-activated catalytic subunit alpha 2): inhibitor; biochemical pActivity 6.14
- PRKACA (protein kinase cAMP-activated catalytic subunit alpha): inhibitor; biochemical pActivity 6.44
- PRKACB (protein kinase cAMP-activated catalytic subunit beta): inhibitor; biochemical pActivity 6.24
- PRKCA (protein kinase C alpha): inhibitor; biochemical pActivity 5.9
- PRKCD (protein kinase C delta): inhibitor; biochemical pActivity 5.96
- PRKCQ (protein kinase C theta): inhibitor; biochemical pActivity 5.71
- PRKG1 (protein kinase cGMP-dependent 1): inhibitor; biochemical pActivity 6.21
- PRKX (protein kinase cAMP-dependent X-linked catalytic subunit): inhibitor; biochemical pActivity 6.31
- PTK2 (protein tyrosine kinase 2): inhibitor; biochemical pActivity 6.46
- PTK2B (protein tyrosine kinase 2 beta): inhibitor; biochemical pActivity 6.48
- RET (ret proto-oncogene): inhibitor; biochemical pActivity 6.24
- RIOK2 (RIO kinase 2): inhibitor; biochemical pActivity 5.93
- RIPK2 (receptor interacting serine/threonine kinase 2): inhibitor; biochemical pActivity 6.01
- ROCK1 (Rho associated coiled-coil containing protein kinase 1): inhibitor; biochemical pActivity 6.95
- ROCK2 (Rho associated coiled-coil containing protein kinase 2): inhibitor; biochemical pActivity 7.01
- RPS6KA4 (ribosomal protein S6 kinase A4): inhibitor; biochemical pActivity 6.23
- RPS6KA6 (ribosomal protein S6 kinase A6): inhibitor; biochemical pActivity 6.43
- SIK2 (salt inducible kinase 2): inhibitor; biochemical pActivity 6.25
- SRC (SRC proto-oncogene, non-receptor tyrosine kinase): inhibitor; biochemical pActivity 6.23
- STK10 (serine/threonine kinase 10): inhibitor; biochemical pActivity 5.62
- TNK1 (tyrosine kinase non receptor 1): inhibitor; biochemical pActivity 6.74
- TNK2 (tyrosine kinase non receptor 2): inhibitor; biochemical pActivity 6.63
- ULK1 (unc-51 like autophagy activating kinase 1): inhibitor; biochemical pActivity 6.14
- YES1 (YES proto-oncogene 1, Src family tyrosine kinase): inhibitor; biochemical pActivity 6.29
